high-affinity ferrous iron transmembrane transporter activity
Candida parapsilosis CDC317, Gene Ontology annotations

Enables the transfer of ferrous iron (Fe(II) or Fe2+) ions from one side of a membrane to the other. In high-affinity transport the transporter is able to bind the solute even if it is only present at very low concentrations.

Identifier: GO:0061840
Synonyms: high affinity ferrous uptake transmembrane transporter activity; high-affinity ferrous iron uptake transmembrane transporter activity
Parent terms: is a ferrous iron transmembrane transporter activity
Aspect: molecular function
Evidence codes: IEA electronic annotation

Genes annotated directly (1):
- FTR1: enables, IEA
